Mycoplasma capricolum subsp. capripneumoniae: curated Gene Ontology annotations
Source: UniProt-GOA
Evidence codes: ISS sequence or structural similarity

CTP synthase activity (molecular function, GO:0003883)
- pyrG (CTP synthase): enables, ISS

glutaminase activity (molecular function, GO:0004359)
- pyrG: enables, ISS
